Organism: Homo sapiens
Source: Gene Ontology annotations
Aspect: biological process
Evidence codes: IBA biological aspect of ancestor; IEA electronic annotation; ISS sequence or structural similarity

Genes annotated directly (4):
- CUL3 (cullin 3): involved in, ISS; IEA
- DPPA3 (developmental pluripotency associated 3): involved in, IBA
- NR5A2 (nuclear receptor subfamily 5 group A member 2): involved in, ISS
- PADI6 (peptidyl arginine deiminase 6): involved in, ISS; IEA

GO term: embryonic cleavage
The first few specialized divisions of an activated animal egg.
Identifier: GO:0040016
Parent terms: is a cell division; part of embryo development
